Structure: R7
Species: Caenorhabditis elegans
Database: WormBase anatomy annotations
Description: Precursor of cells that form male sensory ray 7.
Identifier: WBbt:0006938
Parent terms: is a ray precursor cell

Genes expressed here (6):
- bro-1 (Core-binding factor subunit beta homolog bro-1): WBPaper00030954
- lin-32 (Protein lin-32): WBPaper00004324; WBPaper00004492; WBPaper00031700
- rnt-1 (Runt-related transcription factor rnt-1): WBPaper00026868
- mab-20 (Semaphorin-2A): WBPaper00003939
- hlh-2 (Helix-loop-helix protein hlh-2): WBPaper00004492
- madd-2 (E3 ubiquitin-protein ligase TRIM9): WBPaper00036485
